Organism: Homo sapiens
Source: MSigDB 2026.2.Hs, GO biological process

Members (43):
AGT AGTR1 ATP12A ATP1A1 ATP1A2 ATP1A3 ATP1A4 ATP1B1 ATP1B2 ATP1B3 ATP4A ATP4B CHP1 CHP2 CORIN CYP11B2 CYP4A11 CYP4F12 CYP4F2 EDNRA EDNRB FXYD1 FXYD3 FXYD4 FXYD5
FXYD6 FXYD7 MC3R NPPB NPR1 SCN7A SCNN1A SCNN1B SCNN1D SCNN1G SLC12A2 SLC8A1 SLC9A1 SLC9A3 SLC9B2 SPX TESC TMPRSS3

Set: GOBP_SODIUM_ION_HOMEOSTASIS
sodium ion homeostasis
Exact source: GO:0055078
